Organism: Canis lupus familiaris
Source: Gene Ontology annotations
Aspect: biological process
Evidence codes: IBA biological aspect of ancestor; IEA electronic annotation; ISS sequence or structural similarity

Genes annotated directly (2):
- UCMA (upper zone of growth plate and cartilage matrix associated): involved in, IBA; IEA
- XYLT1 (xylosyltransferase 1): involved in, ISS

Genes annotated directly: involved in, IEA (10):
- COL1A1 (collagen type I alpha 1 chain)
- EDNRA (endothelin receptor type A)
- HAND2 (heart and neural crest derivatives expressed 2)
- HOXA2 (homeobox A2)
- NOG (noggin)
- PCSK5 (proprotein convertase subtilisin/kexin type 5)
- SULF1 (sulfatase 1)
- SULF2 (sulfatase 2)
- WNT11 (Wnt family member 11)
- WNT5A (Wnt family member 5A)

Genes annotated directly: involved in, IBA (6):
DLX6 DLX1 DLX4 DLX3 DLX5 DLX2

Further genes annotated to more specific terms (27):
PDGFRA, SOX11, HOXD3, DYNC2I1, EIF4A3, NIPBL, HOXC11, OSR1, LHX1, A0A8I3NZU7, HOXA1, DSCAML1, ALX1, HOXB4, HOXB3, HOXD4, HOXC5, MTHFD1L, HOXA3, HOXB9, HOXD9, HOXA9, TWIST1, HOXC4, HOXA4,
CTNNB1, TGFBR2

GO term: embryonic skeletal system development
The process, occurring during the embryonic phase, whose specific outcome is the progression of the skeleton over time, from its formation to the mature structure.
Identifier: GO:0048706
Synonyms: embryonic skeletal development
Parent terms: is a skeletal system development; part of chordate embryonic development
Child terms with annotated genes: embryonic skeletal system morphogenesis (28); embryonic skeletal joint development (4)
